Organism: Homo sapiens
Source: Enrichr library Rummagene signatures
Set type: gene sets mined from supplementary tables of open-access papers
Resource: https://rummagene.com/

Labelled down (68):
- TRIM9 (tripartite motif containing 9)
- TBL1X (transducin beta like 1 X-linked)
- RELA (RELA proto-oncogene, NF-kB subunit)
- JUP (junction plakoglobin)
- TRIM32 (tripartite motif containing 32)
- RUVBL2 (RuvB like AAA ATPase 2)
- SPOP (speckle type BTB/POZ protein)
- NSD3 (nuclear receptor binding SET domain protein 3)
- ZNF207 (zinc finger protein 207)
- MMP2 (matrix metallopeptidase 2)
- SYNPO (synaptopodin)
- TANK (TRAF family member associated NFKB activator)
- SMG5 (SMG5 nonsense mediated mRNA decay factor)
- ZNF593 (zinc finger protein 593)
- PTPN9 (protein tyrosine phosphatase non-receptor type 9)
- SAP18 (Sin3A associated protein 18)
- POLD1 (DNA polymerase delta 1, catalytic subunit)
- MSX2 (msh homeobox 2)
- NR1H2 (nuclear receptor subfamily 1 group H member 2)
- PTPN22 (protein tyrosine phosphatase non-receptor type 22)
- HSBP1 (heat shock factor binding protein 1)
- IRF7 (interferon regulatory factor 7)
- YWHAQ (tyrosine 3-monooxygenase/tryptophan 5-monooxygenase activation protein theta)
- SDF4 (stromal cell derived factor 4)
- ZNF205 (zinc finger protein 205)
- SKP1 (S-phase kinase associated protein 1)
- TCIRG1 (T cell immune regulator 1, ATPase H+ transporting V0 subunit a3)
- PLCB4 (phospholipase C beta 4)
- NME2 (NME/NM23 nucleoside diphosphate kinase 2)
- SIRT7 (sirtuin 7)
- TRPV4 (transient receptor potential cation channel subfamily V member 4)
- PRLR (prolactin receptor)
- NOTCH3 (notch receptor 3)
- OLFM1 (olfactomedin 1)
- MAF1 (MAF1 negative regulator of RNA polymerase III)
- SETD7 (SET domain containing 7, histone lysine methyltransferase)
- PRDM16 (PR/SET domain 16)
- RBM14-RBM4 (RBM14-RBM4 readthrough)
- TRADD (TNFRSF1A associated via death domain)
- NFE2L2 (NFE2 like bZIP transcription factor 2)
- RUNX1 (RUNX family transcription factor 1)
- SNX6 (sorting nexin 6)
- PRKAR1A (protein kinase cAMP-dependent type I regulatory subunit alpha)
- LMO4 (LIM domain only 4)
- NME2P1 (NME2 pseudogene 1)
- TAF11 (TATA-box binding protein associated factor 11)
- SMO (smoothened, frizzled class receptor)
- PSMD7 (proteasome 26S subunit, non-ATPase 7)
- JUN (Jun proto-oncogene, AP-1 transcription factor subunit)
- PARP10 (poly(ADP-ribose) polymerase family member 10)
- RALY (RALY heterogeneous nuclear ribonucleoprotein)
- TRAF7 (TNF receptor associated factor 7)
- SREBF2 (sterol regulatory element binding transcription factor 2)
- TBL1Y (transducin beta like 1 Y-linked)
- RBM14 (RNA binding motif protein 14)
- THOC5 (THO complex subunit 5)
- ZC3H12A (zinc finger CCCH-type containing 12A)
- NUCLEOLIN (nucleolin multifunctional protein)
- PPRC1 (PPARG related coactivator 1)
- NME1-NME2 (NME1-NME2 readthrough)
- TGIF1 (TGFB induced factor homeobox 1)
- PRRX1 (paired related homeobox 1)
- SAFB (scaffold attachment factor B)
- TRIM25 (tripartite motif containing 25)
- NR5A2 (nuclear receptor subfamily 5 group A member 2)
- PSMD2 (proteasome 26S subunit ubiquitin receptor, non-ATPase 2)
- PRKRA (protein activator of interferon induced protein kinase EIF2AK2)
- SMARCA4 (SWI/SNF related BAF chromatin remodeling complex subunit ATPase 4)

Gene set: PMC6547541-13059 2019 1713 MOESM2 ESM.xlsx-Betw DN-Unnamed 59
Study: PMC6547541
